hyperinsulinism
Homo sapiens, Harmonizome dataset DISEASES Text-mining Gene-Disease Association Evidence Scores

Set type: disease
Association: gene-disease associations from automated text-mining of biomedical literature
Measurement: association by text-mining

Genes (263):
INS, LEP, INSR, GCG, ABCC8, KCNJ11, IGF1, IRS1, GLUD1, SHBG, SST, GCK, IGFBP1, LPL, LEPR, AKT1, IRS2, GIP, NPY, SULT2A1, HADH, SERPINE1, PPARG, GHRL, APOB,
SREBF1, RETN, MC4R, SLC16A1, FASN, POMC, PPY, IGFBP3, UCP2, SLC2A2, PPARA, FOXO1, HK1, UCP1, MC3R, KCNJ12, HNF4A, G6PC1, HADHA, PYGB, TNF, PYGL, GH1, ACE, CRP,
LIPE, ALMS1, GNRH1, PYGM, HK2, IAPP, NOS3, ADIPOR1, ADRB3, UCP3, MTOR, PTPN1, SOCS3, PLG, APOA1, AGRP, ALB, MLX, COG2, IL6, IDE, IGFBP2, SCD, REN, GHRH,
EDN1, RPS6KB1, IGF1R, CD36, ADIPOR2, FGF21, CCK, PRG4, NPS, CEACAM1, LIPC, GPR83, DNAH8, RBP4, GAL, F7, PRL, SLC2A1, LDLR, AGT, SPATA21, SGK1, FBP1, ACLY, PKLR,
GAST, FADS1, HNF1A, CETP, NR3C1, DLL1, PPARGC1A, PDX1, AKT2, NAMPT, ZDHHC23, APOC3, PCK1, PFKM, PLGLA, APOE, GOT2, PKM, SLC27A1, CFD, ICAM1, FGD1, STAT3, PLAT, STAP2,
SLC5A10, MTTP, SLC2A4, PYY, SCARB2, NPPA, FOXM1, FNTA, SERPINA12, SCARB1, FFAR1, GHR, PLTP, CRH, CCKAR, DECR1, GLS2, GART, PTH, SOD2, GIPR, GPX1, G6PD, MUL1, HBA2,
AGPAT2, SELE, MCHR1, CSH1, GPR26, PIK3R2, FABP2, MEN1, TCF7, HBA1, CORT, CSH2, VCAM1, LPA, DPP4, CCL2, HMX1, IGF2, GAPT, FOXO6, SMUG1, ELOVL6, MGAM, GGPS1, SCLY,
MLXIPL, CYP7A1, STXBP4, CDKN1C, HAND2, EIF4EBP1, GK, HSD11B1, ME2, NPY5R, AMY2A, SLC8B1, TCF7L2, GCKR, IGLV5-52, BGLAP, ATIC, USH1C, IGFBP4, TGFB1, ANGPTL4, SCAMP3, SIRT4, ME1, LMNA,
CS, USF1, CSN1S1, GSK3B, SLC37A3, PTEN, FADS2, CTXN3, PFKFB3, BSCL2, CAT, FTL, FTH1, IGLV3-21, ITLN1, ACACA, F3, FABP4, MEX3D, SLC6A15, FOXA2, SIM1, ACOX2, GPX5, GPX4,
RPS6, ZFR, ALLC, CYTL1, NTS, GOT1, ME3, NEIL1, KNG1, CGRRF1, AGPAT1, SRI, EGR1, TXLNG, SLC5A2, CALCA, SDS, IGLL5, GHSR, HCN3, PPARGC1B, SREBF2, MGRN1, ADGRV1, GNG7,
PCK2, KCNJ8, SIRT1, SLC5A4, ACACB, PAEP, MLN, CPE, OGT, FXYD2, NR0B2, SLC10A2, TLK2
